Phenotype: abnormal subglottis morphology
Species: Mus musculus
Database: Mouse Genome Informatics, Mammalian Phenotype annotations of single-gene genotypes
Description: any structural anomaly of the lower portion of the larynx, extending from just beneath the vocal cords down to the top of the trachea; the structures in the subglottis are implicated in the regulation of the temperature of the breath
Identifier: MP:0030000
Synonyms: abnormal subglottic region
Parent terms: is a abnormal larynx morphology
Child terms with annotated genes: subglottis stenosis (1)

Genes whose perturbation gives this phenotype (1):
- Dsg3 (desmoglein 3): Dsg3<sqk>/Dsg3<sqk> PMID:25542773
